Relations of Homo sapiens IRF2 in MSigDB transcription factor motif sets, through Pathway Commons

IRF2 controls expression of ABHD16A; AGBL2; AMER1; ARHGAP5; ARHGEF6; ASH1L; ASPA; ATF3; B2M; BBX; BCL11A; BHLHE22; BLK; BNC2; BST2; CAPRIN1; CASZ1; CCDC6; CCDC68; CDK6; CSAD; CUL2; CXCL10; DAP3; DDX17.
IRF2 controls expression of DLG1; DLX1; DLX4; DNASE1L3; DTX3L; DUSP10; E2F3; EGFL6; EIF4A2; ESR1; FAM13C; FLT3LG; FXYD5; GLRA1; GPR52; GSDMD [PMID 31113851]; H4C7; HDAC4; HOXA6; HPCAL1; IFNB1; IFNL2; IFNL3; IKZF2; IL11.
IRF2 controls expression of IL15RA; IL27; KARS1; KCNE4; KCNMB3; KDM3A; KTN1; LDB2; LIF; LRATD2; LSM6; MAP3K11; MAPK6; MARCHF1; MCM8; ME3; MED13; MITF; MSX1; NABP2; NDN; NPR3; NSMCE2; NT5C3A; OSM.
IRF2 controls expression of OTX1; PARP9; PCGF5; PDGFC; PGM5; PIGR; PIGV; PLXNC1; PRDM16; PRDX5; PRKD2; PRKD3; PROX1; PSMA3; PSMB8; PSMB9; PSME1; RAPGEF6; REL; RELCH; RFX4; RIGI; RIMS2; RNF220; ROCK1.
IRF2 controls expression of RTL9; SIPA1; SLC38A2; SORBS1; SREK1; SYNE2; TAP1; TAPBP; TASL; TBX1; TCIRG1; TERF2IP; TGFB3; TMBIM4; TMEM108; TMEM229B; TMPRSS5; TNFSF13B; TRMT112; TRMT6; TRPM3; UBD; UPF2; USF1; VGLL4.
IRF2 controls expression of XAF1; YY1AP1.
IRF2 has its expression controlled by ELK1; FOXM1; IRF1; IRF7; STAT1; STAT2; STAT5A; STAT5B.